Cell type: Fibroblast, Bone marrow, Lung Cancer
Species: Mus musculus
Database: CellMarker 2.0
Cell Ontology: CL:0000057
Papers: MUC5A (goblet cell marker), KRT5 (basal epithelial cell marker), SFTPD (secretory cell marker), EPCAM (pan-epithelial cell marker), CDH5 (endothelial cell marker), COL1A2 and ACTA6 (fibroblast markers). Immunity 2019 (PMID 30979687)
Tissue: Bone marrow
Condition: Lung Cancer

Marker genes (2):
- Acta2 (actin alpha 2, smooth muscle, aorta): experiment (PMID 30979687)
- Col1a2 (collagen, type I, alpha 2): experiment (PMID 30979687)
